Relations of Homo sapiens NARF in curated interaction databases, through Pathway Commons

NARF interacts with ACTR5 (IntAct/BioGRID) [PMID 26496610]; APEX1 (BioGRID) [PMID 28986522]; APP (BioGRID) [PMID 21832049]; BOLA2 (BioGRID) [PMID 33961781]; BOLA2B (BioGRID) [PMID 33961781]; CBX5 (IntAct/BioGRID) [PMID 20562864]; CUL3 (BioGRID) [PMID 35563538]; HS1BP3 (BioGRID) [PMID 33961781]; ISCA2 (BioGRID) [PMID 33961781]; KCTD17 (BioGRID) [PMID 33961781]; LEF1 (BioGRID) [PMID 24394665, 34337014]; LMNA (BioGRID/HPRD) [PMID 10514485]; MMS19 (BioGRID) [PMID 22678362]; MPPED1 (IntAct/BioGRID) [PMID 26186194, 28514442, 33961781]; PPP4C (IntAct/BioGRID) [PMID 26496610]; PRKN (BioGRID) [PMID 35256949, 35509820]; PRPF4 (IntAct/BioGRID) [PMID 26496610]; PTBP3 (IntAct) [PMID 22575643]; RGS20 (IntAct/BioGRID) [PMID 28514442, 33961781]; SEM1 (BioGRID) [PMID 24515614]; SFRP4 (IntAct/BioGRID) [PMID 24412244]; STAT5A (BioGRID) [PMID 24394665]; TEPSIN (IntAct/BioGRID) [PMID 26496610]; TOR1AIP1 (IntAct/BioGRID) [PMID 26496610]; ZNF691 (BioGRID) [PMID 33961781].